# premeiotic DNA replication

Organism: Candidozyma auris
Source: Gene Ontology annotations
Aspect: biological process
Evidence codes: IEA electronic annotation

The replication of DNA that precedes meiotic cell division.

Genes annotated directly: acts upstream of or within, IEA (8):
- B9J08_001105
- B9J08_000087
- B9J08_003467
- B9J08_001693
- B9J08_001644
- B9J08_002424
- B9J08_004301
- B9J08_005476

Identifier: GO:0006279
Synonyms: DNA replication involved in S phase involved in meiotic cell cycle; DNA replication involved in S-phase involved in meiotic cell cycle; meiotic cell cycle DNA replication; meiotic nuclear cell cycle DNA replication; nuclear cell cycle DNA replication involved in meiotic cell cycle
Parent terms: is a nuclear DNA replication; is a meiotic cell cycle process
